# Abnormal Chromosome Morphology MP:0003702

Organism: Mus musculus
Source: Enrichr library MGI Mammalian Phenotype Level 4 2024
Set type: genes associated with a phenotype
Resource: http://www.informatics.jax.org/

Genes (34):
- Fanca (Fanconi anemia, complementation group A)
- Cdc20 (cell division cycle 20)
- Fus (fused in sarcoma)
- Kat6a (K(lysine) acetyltransferase 6A)
- Sirt1 (sirtuin 1)
- Atm (ataxia telangiectasia mutated)
- Tgfbi (transforming growth factor, beta induced)
- Sirt2 (sirtuin 2)
- Kat8 (K(lysine) acetyltransferase 8)
- Tert (telomerase reverse transcriptase)
- Rad54l (RAD54 like (S. cerevisiae))
- Rb1 (RB transcriptional corepressor 1)
- Cenpa (centromere protein A)
- Arhgap1 (Rho GTPase activating protein 1)
- Cdx2 (caudal type homeobox 2)
- Brip1 (BRCA1 interacting protein C-terminal helicase 1)
- Cenpc1 (centromere protein C1)
- Plpp7 (phospholipid phosphatase 7 (inactive))
- Gadd45a (growth arrest and DNA-damage-inducible 45 alpha)
- Recql (RecQ protein-like)
- Pds5b (PDS5 cohesin associated factor B)
- Kif22 (kinesin family member 22)
- Hus1 (HUS1 checkpoint clamp component)
- Tyr (tyrosinase)
- Mcph1 (microcephaly, primary autosomal recessive 1)
- Nsmce2 (NSE2/MMS21 homolog, SMC5-SMC6 complex SUMO ligase)
- Pot1a (protection of telomeres 1A)
- Bub3 (BUB3 mitotic checkpoint protein)
- Dido1 (death inducer-obliterator 1)
- Fmr1 (fragile X messenger ribonucleoprotein 1)
- Tdp2 (tyrosyl-DNA phosphodiesterase 2)
- Brca2 (breast cancer 2, early onset)
- Hells (helicase, lymphoid specific)
- H3-3A
